# regulation of establishment or maintenance of cell polarity

Organism: Schizosaccharomyces pombe
Source: Gene Ontology annotations
Aspect: biological process
Evidence codes: EXP inferred from experiment; IEA electronic annotation; IMP mutant phenotype

Any process that modulates the frequency, rate or extent of the specification, formation or maintenance of anisotropic intracellular organization or cell growth patterns.

Genes annotated directly (7):
- scd2 (Cdc42 GTPase complex scaffold subunit Scd2): involved in, IMP PMID:9679144
- rga6 (Rho-type GTPase-activating protein Rga6): involved in, EXP PMID:26960792
- cdc42 (Rho family GTPase Cdc42): involved in, IMP PMID:8289788
- ppk6 (serine/threonine protein kinase Ppk6): involved in, IMP PMID:20501954
- pom1 (DYRK family cell polarity protein kinase Pom1): involved in, IEA
- ppk16 (serine/threonine protein kinase Ppk16): involved in, IMP PMID:20501954
- ppk15 (serine/threonine protein kinase Ppk15): involved in, IMP PMID:20501954; IEA

Further genes annotated to more specific terms (20):
- cki3 (serine/threonine protein kinase (CK1 family) Cki3)
- sds21 (serine/threonine protein phosphatase PP1 catalytic subunit Sds21)
- nak1 (PAK-like kinase Nak1)
- pck2 (protein kinase C Pck2)
- dis2 (type 1 serine/threonine-protein phosphatase catalytic subunit Dis2)
- cdc2 (cyclin-dependent protein kinase Cdk1/Cdc2)
- rga4 (Rho-type GTPase-activating protein Rga4)
- sog2 (leucine-rich repeat protein Sog2)
- rho1 (Rho family GTPase Rho1)
- orb6 (serine/threonine protein kinase Orb6)
- skb1 (protein arginine N-methyltransferase Skb1)
- ral2 (Ras1-Scd pathway protein Ral2)
- cka1 (serine/threonine protein kinase Cka1)
- mob2 (protein kinase activator Mob2)
- shk1 (PAK-like kinase Shk1)
- mor2 (morphogenesis protein Mor2)
- bgs1 (primary septum and spore wall linear 1,3-beta-glucan synthase catalytic subunit Bgs1)
- pmo25 (mo25 family protein Pmo25)
- ppk11 (PAK-like kinase Ppk11)
- gef1 (RhoGEF for Cdc42 (Gef1))

Identifier: GO:0032878
Parent terms: is a regulation of cellular process
Regulates: regulates establishment or maintenance of cell polarity
Child terms with annotated genes: regulation of establishment or maintenance of bipolar cell polarity (11); regulation of establishment of cell polarity (8); regulation of establishment or maintenance of cell polarity regulating cell shape (17)
